Sulfates
Homo sapiens, Enrichr library PhenGenI Association 2021

Set type: genes mapped to variants associated with a trait
Resource: https://www.ncbi.nlm.nih.gov/gap/phegeni

Genes (9):
HMGN2P13, UBLCP1, MCOLN2, IL12B, HTT, CADPS2, MCOLN3, P2RY1, FOXP2
